microRNA set: AGGAUGG
Species: Homo sapiens
Database: miEAA, miRBase Seed family mature

microRNAs (1):
hsa-miR-2392
